Organism: Saccharomyces cerevisiae S288C
Source: Gene Ontology annotations
Aspect: biological process
Evidence codes: IBA biological aspect of ancestor; IDA direct assay; IEA electronic annotation; IGI genetic interaction; IMP mutant phenotype

Genes annotated directly (11):
- ATP14 (F1F0 ATP synthase subunit h): involved in, IMP PMID:18252710
- ATP20 (F1F0 ATP synthase subunit g): involved in, IMP PMID:19528297
- MGM1 (dynamin-related GTPase MGM1): involved in, IMP PMID:27849155; IDA PMID:31292547
- MIC10 (Mic10p): involved in, IMP PMID:21944719; IMP PMID:21987634; IMP PMID:22009199; IDA PMID:35081352
- MIC12 (Mic12p): involved in, IMP PMID:21944719; IMP PMID:21987634; IMP PMID:22009199; IEA
- MIC19 (Mic19p): involved in, IMP PMID:21944719; IMP PMID:21987634; IMP PMID:22009199
- MIC26 (Mic26p): involved in, IMP PMID:21987634; IMP PMID:22009199; IEA; IBA
- MIC27 (Mic27p): involved in, IMP PMID:21944719; IMP PMID:21987634; IMP PMID:22009199
- MIC60 (Mic60p): involved in, IMP PMID:19528297; IMP PMID:21944719; IMP PMID:21987634; IMP PMID:22009199; 2 more
- TIM11 (F1F0 ATP synthase subunit e): involved in, IMP PMID:19528297
- UPS2 (Ups2p): involved in, IGI with PHB1 PMID:19221197; IMP PMID:19221197

Complexes and other annotated entities (1):
- MICOS mitochondrial contact site and cristae organizing system complex: involved in, IMP PMID:22009199

GO term: cristae formation
The assembly of cristae, the inwards folds of the inner mitochondrial membrane.
Identifier: GO:0042407
Parent terms: is a inner mitochondrial membrane organization
